PRYP3 (Homo sapiens): relations recorded in curated interaction databases

PRYP3 interacts with DCAF10 (BioGRID) [PMID 33961781].